neurodevelopmental disorder with midbrain and hindbrain malformations
Homo sapiens, Alliance of Genome Resources disease annotations

A syndromic intellectual disability characterized by mild microcephaly, midbrain-hindbrain malformations, decreased reflexes, impaired fine motor movements, and variable dysmorphic features that has material basis in homozygous mutation in the ARHGEF2 gene on chromosome 1q22.

Identifier: DOID:0080312
Synonyms: ARHGEF2-RELATED CONDITION; NEDMHM
Parent terms: is a autosomal recessive disease; is a syndromic intellectual disability; is a Nervous System Malformations
Evidence codes: IAGP association of genotype and phenotype; IEA electronic annotation

Associated genes (1):
- ARHGEF2 (Rho/Rac guanine nucleotide exchange factor 2): implicated via orthology, IEA based on Arhgef2 (Mmu) | implicated, IAGP
